H3C8 (Homo sapiens): relations recorded in curated interaction databases (part 2 of 2)

H3C8 interacts with NCBP1 (BioGRID) [PMID 36089195]; NCBP3 (BioGRID) [PMID 34079125, 36089195]; NCOR1 (BioGRID) [PMID 12840002]; NELFB (IntAct/BioGRID) [PMID 29568061, 36089195]; NEPNP (BioGRID) [PMID 26527279]; NFATC2IP (BioGRID) [PMID 36089195]; NFE2L2 (BioGRID) [PMID 31687081]; NFIA (IntAct/BioGRID) [PMID 29568061]; NFIC (IntAct/BioGRID) [PMID 29568061]; NFRKB (BioGRID) [PMID 36089195]; NHP2 (BioGRID) [PMID 36089195]; NIP7 (IntAct/BioGRID) [PMID 29568061]; NIPBL (BioGRID) [PMID 34079125, 36089195]; NKAPD1 (BioGRID) [PMID 36089195]; NKX2-1 (BioGRID) [PMID 36089195]; NMNAT1 (BioGRID) [PMID 36089195]; NOC2L (IntAct) [PMID 16322561]; NOC3L (IntAct/BioGRID) [PMID 29568061]; NOL4 (BioGRID) [PMID 36089195]; NOL6 (IntAct/BioGRID) [PMID 29568061]; NOL7 (BioGRID) [PMID 36089195]; NOP14 (BioGRID) [PMID 36089195]; NOP2 (IntAct/BioGRID) [PMID 29568061, 36089195]; NOP58 (BioGRID) [PMID 36089195]; NPAT (BioGRID) [PMID 36089195].
H3C8 interacts with NPM1 (IntAct/DIP/BioGRID) [PMID 16107701, 18259216, 20080577, 25349213, 26527279, 29568061 and 1 more]; NR1H4 (BioGRID) [PMID 15471871]; NR2C1 (BioGRID) [PMID 36089195]; NR2C2 (BioGRID) [PMID 30463901, 36089195]; NR3C1 (BioGRID) [PMID 27803151]; NSD1 (BioGRID) [PMID 25494638, 26912663, 34079125, 36089195]; NSD2 (IntAct/BioGRID) [PMID 19481544, 25281560, 25494638, 26912663, 34079125, 34271259 and 1 more]; NSD3 (BioGRID) [PMID 25494638, 26912663, 33361816, 34079125, 34271259, 36089195]; NSL1 (BioGRID) [PMID 36089195]; NSMCE1 (BioGRID) [PMID 36089195]; NSRP1 (IntAct/BioGRID) [PMID 26527279, 29568061]; NUDCD2 (IntAct/BioGRID) [PMID 29568061]; NUMA1 (IntAct/BioGRID) [PMID 29568061, 34079125, 36089195]; NUPR1 (BioGRID) [PMID 32780723]; NUSAP1 (IntAct/BioGRID) [PMID 25281560, 29568061, 34079125, 36089195]; NXF1 (BioGRID) [PMID 29395067]; ORC2 (IntAct/BioGRID) [PMID 29568061, 36089195]; ORC4 (BioGRID) [PMID 36089195]; ORC5 (BioGRID) [PMID 36089195]; OTUD4 (BioGRID) [PMID 26527279]; PABPC1 (BioGRID) [PMID 26527279]; PAF1 (BioGRID) [PMID 22451921]; PAK1 (BioGRID) [PMID 12151336]; PALB2 (BioGRID) [PMID 22193777, 32041954]; PARN (BioGRID) [PMID 29395067].
H3C8 interacts with PARP1 (IntAct/DIP/BioGRID) [PMID 20080577, 20504901, 24463511, 28190768, 29568061, 32937373 and 3 more]; PARP10 (BioGRID) [PMID 15674325]; PARP2 (IntAct/BioGRID) [PMID 25281560, 28190768, 28514442, 33961781]; PAX5 (BioGRID) [PMID 31941781]; PAXIP1 (BioGRID) [PMID 17925232]; PBRM1 (IntAct/BioGRID) [PMID 20368734, 25281560, 26527279, 29568061, 34079125, 36089195]; PCGF1 (IntAct/BioGRID) [PMID 25281560, 36089195]; PCGF6 (IntAct/BioGRID) [PMID 29568061, 36089195]; PCM1 (BioGRID) [PMID 26496610]; PCNA (BioGRID) [PMID 26527279, 33029857]; PCNP (BioGRID) [PMID 26527279]; PCYT1A (BioGRID) [PMID 36089195]; PDHA1 (IntAct/BioGRID) [PMID 29128334]; PDS5A (IntAct/BioGRID) [PMID 29568061, 36089195]; PDS5B (IntAct/BioGRID) [PMID 29568061, 36089195]; PELP1 (BioGRID) [PMID 15456770, 20442285, 20448663]; PES1 (IntAct/BioGRID) [PMID 29568061, 36089195]; PEX1 (IntAct) [PMID 32814053]; PFKFB2 (BioGRID) [PMID 26527279]; PFKFB3 (BioGRID) [PMID 26527279]; PHC1 (BioGRID) [PMID 36089195]; PHC3 (BioGRID) [PMID 36089195]; PHF1 (BioGRID) [PMID 21167174, 29846670]; PHF10 (BioGRID) [PMID 26527279]; PHF12 (BioGRID) [PMID 36089195].
H3C8 interacts with PHF14 (BioGRID) [PMID 36089195]; PHF19 (BioGRID) [PMID 23104054]; PHF2 (BioGRID) [PMID 36089195]; PHF20 (IntAct/BioGRID) [PMID 16415788, 22449972, 33097091]; PHF20L1 (IntAct) [PMID 16415788]; PHF3 (IntAct/BioGRID) [PMID 29568061, 36089195]; PHF5A (BioGRID) [PMID 26527279]; PHF8 (IntAct/BioGRID) [PMID 20208542, 20346720, 20421419, 20531378, 20548336, 20622853 and 2 more]; PHIP (IntAct/BioGRID) [PMID 25281560, 31911655, 34079125, 36089195]; PHKG2 (IntAct) [PMID 26496610]; PIAS1 (BioGRID) [PMID 34537242, 36089195]; PIAS2 (BioGRID) [PMID 36089195]; PIAS4 (BioGRID) [PMID 36089195]; PIGK (BioGRID) [PMID 36089195]; PIKFYVE (BioGRID) [PMID 26157143]; PIN4 (BioGRID) [PMID 36089195]; PINX1 (IntAct/BioGRID) [PMID 25281560, 29568061, 36089195]; PITX1 (BioGRID) [PMID 36089195]; PKM (IntAct) [PMID 24606918]; PMF1 (BioGRID) [PMID 36089195]; PMS1 (BioGRID) [PMID 36089195]; POGZ (IntAct/BioGRID) [PMID 29568061, 36089195]; POLA1 (IntAct/BioGRID) [PMID 29568061, 30104407]; POLD2 (IntAct/BioGRID) [PMID 29568061]; POLD3 (IntAct/BioGRID) [PMID 29568061].
H3C8 interacts with POLDIP2 (IntAct/BioGRID) [PMID 29568061]; POLR1E (BioGRID) [PMID 36089195]; POLR1G (IntAct/BioGRID) [PMID 29568061]; POP1 (IntAct/BioGRID) [PMID 29568061]; POU2F1 (BioGRID) [PMID 36089195]; PPIE (IntAct) [PMID 20541251]; PPIL1 (IntAct/BioGRID) [PMID 29568061]; PPIL2 (IntAct/BioGRID) [PMID 29568061]; PPM1B (BioGRID) [PMID 26527279]; PPM1D (BioGRID) [PMID 23828041]; PPM1G (IntAct/BioGRID) [PMID 29568061]; PPP1CA (BioGRID) [PMID 23828041]; PPP1CB (BioGRID) [PMID 23828041]; PQBP1 (IntAct/BioGRID) [PMID 29568061]; PRC1 (IntAct/BioGRID) [PMID 25281560]; PRDM15 (BioGRID) [PMID 36089195]; PRDM16 (BioGRID) [PMID 30462309]; PRDM2 (BioGRID) [PMID 15964548, 36089195]; PRDM6 (BioGRID) [PMID 16537907]; PRELID3A (BioGRID) [PMID 26527279]; PRIM1 (IntAct/BioGRID) [PMID 29568061]; PRKACB (BioGRID) [PMID 34244791]; PRKCA (BioGRID) [PMID 20228790]; PRKCB (IntAct/DIP/BioGRID) [PMID 20228790]; PRKDC (IntAct/DIP/BioGRID) [PMID 20080577, 20504901, 22404984, 24463511, 26527279, 29568061].
H3C8 interacts with PRKN (IntAct) [PMID 32814053]; PRMT1 (BioGRID) [PMID 22451921]; PRMT5 (BioGRID) [PMID 14559996, 15485929, 15670829, 22231400, 26527279, 35046516]; PRMT7 (BioGRID) [PMID 22231400]; PRPF3 (IntAct/BioGRID) [PMID 26527279, 29568061]; PRPF31 (BioGRID) [PMID 26527279, 36089195]; PRPF4 (BioGRID) [PMID 26527279]; PRRC2A (BioGRID) [PMID 26527279]; PSEN1 (IntAct) [PMID 32814053]; PSEN2 (IntAct) [PMID 32814053]; PSIP1 (IntAct/BioGRID) [PMID 9865721, 26912663, 29568061, 34079125]; PSMB3 (IntAct/BioGRID) [PMID 29568061]; PSMD4 (BioGRID) [PMID 26527279]; PTBP2 (BioGRID) [PMID 36089195]; PTCD3 (IntAct/BioGRID) [PMID 29568061]; PTPN6 (BioGRID) [PMID 35938192]; PUM3 (BioGRID) [PMID 36089195]; PUS7 (IntAct/BioGRID) [PMID 29568061]; PWP1 (IntAct/BioGRID) [PMID 29568061]; PWWP2A (BioGRID) [PMID 36089195]; PWWP3B (BioGRID) [PMID 26912663]; PXN (BioGRID) [PMID 34079125]; QSER1 (BioGRID) [PMID 36089195]; RAB11A (BioGRID) [PMID 37232246]; RAB14 (BioGRID) [PMID 36089195].
H3C8 interacts with RAB3B (BioGRID) [PMID 34079125]; RAC1 (BioGRID) [PMID 19961560, 36089195]; RACGAP1 (IntAct/BioGRID) [PMID 29568061, 34079125, 36089195]; RACK1 (BioGRID) [PMID 20410295]; RAD18 (IntAct/BioGRID) [PMID 24981860, 29568061, 36089195]; RAD21 (IntAct/BioGRID) [PMID 26527279, 29568061]; RAD23A (BioGRID) [PMID 36089195]; RAD23B (IntAct/BioGRID) [PMID 25281560, 36089195]; RAD50 (IntAct/BioGRID) [PMID 26527279, 29568061]; RAD51B (IntAct/HPRD) [PMID 14595808]; RAD54B (BioGRID) [PMID 36089195]; RADX (BioGRID) [PMID 36089195]; RAG1 (BioGRID) [PMID 21256161]; RAI1 (BioGRID) [PMID 36089195]; RALBP1 (IntAct/BioGRID) [PMID 31980649]; RALY (BioGRID) [PMID 24981860, 26527279]; RAN (IntAct/BioGRID) [PMID 21179020, 26527279]; RARA (BioGRID) [PMID 16107701, 18259216, 20080577, 25349213, 26527279, 29568061 and 1 more]; RB1 (BioGRID) [PMID 36089195]; RBBP4 (IntAct/DIP/BioGRID) [PMID 11850410, 14718166, 16622419, 16728976, 19410544, 19410545 and 9 more]; RBBP5 (IntAct/BioGRID) [PMID 29568061, 36089195]; RBBP7 (IntAct/DIP/BioGRID) [PMID 16622419, 19410544, 20080577, 25330109, 26527279, 29263092 and 2 more]; RBM10 (BioGRID) [PMID 26527279]; RBM17 (BioGRID) [PMID 26527279]; RBM25 (BioGRID) [PMID 26527279].
H3C8 interacts with RBM28 (IntAct/BioGRID) [PMID 29568061]; RBM34 (IntAct/BioGRID) [PMID 29568061, 34079125, 36089195]; RBMX2 (BioGRID) [PMID 36089195]; RBPJ (BioGRID) [PMID 36089195, 36129980]; RC3H1 (BioGRID) [PMID 30209976]; RCC1 (BioGRID) [PMID 20347844]; RCC2 (IntAct/BioGRID) [PMID 29568061]; RCHY1 (BioGRID) [PMID 34091597]; RCL1 (BioGRID) [PMID 26527279, 36089195]; RCOR1 (IntAct/BioGRID) [PMID 16079794, 17529991]; RECQL (IntAct/BioGRID) [PMID 25281560, 36089195]; RECQL5 (IntAct/BioGRID) [PMID 25281560, 36089195]; REEP5 (BioGRID) [PMID 34079125]; RET (IntAct/BioGRID) [PMID 26496610]; REXO4 (BioGRID) [PMID 34079125, 36089195]; RFC1 (IntAct/BioGRID) [PMID 25281560, 29568061, 34079125, 36089195]; RFC2 (IntAct/BioGRID) [PMID 29568061, 36089195]; RFC3 (IntAct/BioGRID) [PMID 29568061, 36089195]; RFC4 (IntAct/BioGRID) [PMID 29568061, 36089195]; RFC5 (IntAct/BioGRID) [PMID 29568061, 36089195]; RFX5 (IntAct/BioGRID) [PMID 25281560, 29568061, 36089195]; RFXANK (BioGRID) [PMID 36089195]; RFXAP (IntAct/BioGRID) [PMID 29568061]; RIF1 (IntAct/BioGRID) [PMID 29568061, 34079125, 36089195]; RING1 (BioGRID) [PMID 36089195].
H3C8 interacts with RIOK1 (BioGRID) [PMID 21081503]; RIOX2 (BioGRID) [PMID 31165872, 36089195]; RLF (IntAct/BioGRID) [PMID 25281560, 34079125, 36089195]; RNASEH2A (IntAct/BioGRID) [PMID 29568061]; RNASEH2B (IntAct/BioGRID) [PMID 29568061]; RNASEH2C (BioGRID) [PMID 36089195]; RNF11 (IntAct) [PMID 32814053]; RNF138 (BioGRID) [PMID 32451438]; RNF168 (BioGRID) [PMID 36089195]; RNF169 (IntAct/BioGRID) [PMID 25281560, 36089195]; RNF2 (IntAct/BioGRID) [PMID 29568061, 36089195]; RNF220 (BioGRID) [PMID 36089195]; RNF4 (BioGRID) [PMID 29180619]; RPA1 (BioGRID) [PMID 28107649, 34079125, 36089195]; RPA2 (BioGRID) [PMID 28107649, 34079125]; RPL10 (IntAct) [PMID 26496610]; RPL10A (IntAct/BioGRID) [PMID 29568061]; RPL13 (IntAct/BioGRID) [PMID 29568061]; RPL13A (IntAct/BioGRID) [PMID 29568061]; RPL14 (BioGRID) [PMID 26527279]; RPL17 (BioGRID) [PMID 26527279]; RPL19 (IntAct/BioGRID) [PMID 26527279, 29568061]; RPL24 (BioGRID) [PMID 26527279]; RPL26 (BioGRID) [PMID 26527279]; RPL27 (BioGRID) [PMID 26527279].
H3C8 interacts with RPL27A (BioGRID) [PMID 26527279]; RPL29 (IntAct/BioGRID) [PMID 26527279, 29568061]; RPL3 (IntAct/BioGRID) [PMID 29568061]; RPL31 (IntAct/BioGRID) [PMID 26527279, 29568061]; RPL32 (IntAct/BioGRID) [PMID 26527279, 29568061]; RPL35 (BioGRID) [PMID 26527279]; RPL36 (BioGRID) [PMID 26527279]; RPL36A (IntAct/BioGRID) [PMID 29568061]; RPL37A (BioGRID) [PMID 26527279]; RPL39 (IntAct/BioGRID) [PMID 26527279, 29568061]; RPL5 (IntAct/BioGRID) [PMID 29568061]; RPL6 (BioGRID) [PMID 30598506]; RPL7A (BioGRID) [PMID 26527279]; RPL8 (IntAct/BioGRID) [PMID 29568061]; RPN1 (BioGRID) [PMID 34079125]; RPN2 (BioGRID) [PMID 34079125]; RPP30 (IntAct) [PMID 29568061]; RPS10 (BioGRID) [PMID 26527279]; RPS12 (BioGRID) [PMID 26527279]; RPS14 (BioGRID) [PMID 26527279]; RPS17 (BioGRID) [PMID 26527279]; RPS18 (BioGRID) [PMID 26527279]; RPS20 (BioGRID) [PMID 26527279]; RPS21 (BioGRID) [PMID 26527279]; RPS26 (BioGRID) [PMID 26527279].
H3C8 interacts with RPS27A (BioGRID) [PMID 26527279, 33961781]; RPS28 (BioGRID) [PMID 26527279]; RPS6KA3 (IntAct/BioGRID) [PMID 10436156, 31980649]; RPS6KA5 (BioGRID) [PMID 15010469]; RPS7 (BioGRID) [PMID 26527279]; RPS9 (IntAct/BioGRID) [PMID 29568061]; RRBP1 (IntAct/BioGRID) [PMID 29568061]; RREB1 (BioGRID) [PMID 36089195]; RRP12 (IntAct/BioGRID) [PMID 29568061]; RRP15 (BioGRID) [PMID 36089195]; RRP1B (IntAct/BioGRID) [PMID 29568061, 36089195]; RSBN1 (IntAct/BioGRID) [PMID 29568061]; RSBN1L (IntAct/BioGRID) [PMID 29568061]; RSF1 (IntAct/BioGRID) [PMID 25281560, 28855339, 33961781, 34079125, 34786730, 36089195]; RSL1D1 (IntAct/BioGRID) [PMID 29568061]; RTF2 (IntAct/BioGRID) [PMID 29568061]; RUVBL1 (IntAct) [PMID 24463511, 29643506]; RUVBL2 (IntAct) [PMID 24463511, 29643506]; S100A6 (IntAct/BioGRID) [PMID 29568061]; SAMD1 (BioGRID) [PMID 36089195]; SARNP (IntAct/BioGRID) [PMID 29568061, 34079125]; SART1 (BioGRID) [PMID 26527279]; SATB1 (BioGRID) [PMID 36089195]; SBNO1 (BioGRID) [PMID 36089195]; SCAF11 (BioGRID) [PMID 36089195].
H3C8 interacts with SCMH1 (BioGRID) [PMID 36089195]; SCML2 (BioGRID) [PMID 36089195]; SDAD1 (IntAct/BioGRID) [PMID 29568061]; SENP6 (IntAct/BioGRID) [PMID 29568061]; SENP7 (BioGRID) [PMID 36089195]; SERBP1 (BioGRID) [PMID 26527279]; SET (IntAct/BioGRID) [PMID 15100215, 19358706, 29568061]; SETD1A (BioGRID) [PMID 19410543, 23453808, 23870121]; SETD1B (BioGRID) [PMID 17355966, 23870121]; SETD2 (BioGRID) [PMID 16118227, 27528607]; SETD7 (IntAct/BioGRID) [PMID 11779497, 12540855, 15525938, 16415881, 22403242]; SETDB1 (BioGRID/HPRD) [PMID 11252719, 11791185, 21243721, 32451438]; SETX (BioGRID) [PMID 36089195]; SF3A1 (BioGRID) [PMID 26527279]; SF3A2 (BioGRID) [PMID 26527279]; SF3A3 (BioGRID) [PMID 26527279]; SF3B1 (BioGRID) [PMID 26527279, 29764937]; SF3B2 (BioGRID) [PMID 26527279, 29764937]; SF3B3 (BioGRID) [PMID 26527279]; SF3B5 (BioGRID) [PMID 26527279]; SFMBT1 (BioGRID) [PMID 17599839]; SGF29 (IntAct) [PMID 21685874]; SGO1 (BioGRID) [PMID 36089195]; SGO2 (BioGRID) [PMID 36089195]; SH3GLB1 (IntAct) [PMID 32814053].
H3C8 interacts with SHCBP1 (IntAct/BioGRID) [PMID 29568061]; SHLD3 (IntAct) [PMID 29656893]; SHPRH (IntAct/BioGRID) [PMID 25281560, 28400511, 31434570, 34079125, 36089195]; SIN3A (IntAct/BioGRID) [PMID 29568061, 36089195]; SIN3B (BioGRID) [PMID 36089195]; SIRT1 (BioGRID) [PMID 19270680]; SIRT2 (BioGRID) [PMID 19270680, 19801601]; SIRT3 (BioGRID) [PMID 29136592]; SIRT6 (BioGRID) [PMID 34750509]; SIRT7 (BioGRID) [PMID 16618798]; SKIC8 (BioGRID) [PMID 22451921]; SLAIN2 (BioGRID) [PMID 26527279]; SLC16A11 (IntAct) [PMID 28666119]; SLC7A5 (BioGRID) [PMID 26944194]; SLFN11 (BioGRID) [PMID 33536335, 33863777]; SLX9 (BioGRID) [PMID 36089195]; SMARCA1 (IntAct/BioGRID) [PMID 16728976, 29568061, 34079125, 36089195]; SMARCA2 (BioGRID) [PMID 20011120]; SMARCA4 (BioGRID) [PMID 15616580, 20011120, 26527279, 34079125, 36089195]; SMARCA5 (IntAct/BioGRID) [PMID 11691835, 15616580, 23319141, 29568061, 34079125, 36089195]; SMARCAD1 (BioGRID) [PMID 36089195]; SMARCB1 (IntAct/BioGRID) [PMID 31759698, 36089195]; SMARCC1 (BioGRID) [PMID 26527279, 36089195]; SMARCC2 (IntAct/BioGRID) [PMID 26527279, 29568061, 34079125, 36089195]; SMARCD1 (BioGRID) [PMID 26527279].
H3C8 interacts with SMARCE1 (BioGRID) [PMID 26527279, 36089195]; SMC1A (IntAct/BioGRID) [PMID 26527279, 29568061, 36089195]; SMC3 (IntAct/BioGRID) [PMID 26527279, 29568061, 36089195]; SMC6 (IntAct/BioGRID) [PMID 25281560, 36089195]; SMCHD1 (IntAct/BioGRID) [PMID 25281560, 29568061, 34079125, 36089195]; SMU1 (IntAct/BioGRID) [PMID 29568061]; SNAI1 (IntAct/BioGRID) [PMID 20389281]; SNCA (IntAct/BioGRID) [PMID 32814053, 36634849]; SNRNP70 (BioGRID) [PMID 26527279, 29764937]; SNRPA (IntAct/BioGRID) [PMID 29568061]; SNRPA1 (BioGRID) [PMID 26527279]; SNRPC (BioGRID) [PMID 26527279]; SNRPD2 (BioGRID) [PMID 26527279]; SNRPD3 (BioGRID) [PMID 26527279]; SNRPG (IntAct/BioGRID) [PMID 29568061]; SNW1 (IntAct/BioGRID) [PMID 29568061]; SOX9 (BioGRID) [PMID 36089195]; SPAG7 (IntAct/BioGRID) [PMID 29568061]; SPATS2L (IntAct/BioGRID) [PMID 29568061]; SPDL1 (IntAct/BioGRID) [PMID 29568061]; SPEN (BioGRID) [PMID 34079125, 36089195]; SPHK2 (BioGRID) [PMID 19729656]; SPIN1 (BioGRID) [PMID 26527279]; SPINDOC (BioGRID) [PMID 26527279]; SPTAN1 (BioGRID) [PMID 26527279].
H3C8 interacts with SPTBN1 (BioGRID) [PMID 26527279]; SPTY2D1 (BioGRID) [PMID 33961781]; SQSTM1 (BioGRID) [PMID 34079125]; SRBD1 (IntAct/BioGRID) [PMID 25281560, 36089195]; SRCAP (IntAct/BioGRID) [PMID 24463511, 34079125, 36089195]; SRFBP1 (IntAct/BioGRID) [PMID 29568061]; SRP72 (IntAct/BioGRID) [PMID 29568061]; SRPK1 (BioGRID) [PMID 34079125]; SRRM1 (BioGRID) [PMID 36089195]; SRRM2 (BioGRID) [PMID 26527279]; SRSF7 (BioGRID) [PMID 26527279]; SSB (IntAct/BioGRID) [PMID 29568061]; SSBP1 (BioGRID) [PMID 26527279, 36089195]; SSR1 (BioGRID) [PMID 34079125]; SSRP1 (IntAct/BioGRID) [PMID 15616580, 24463511, 26527279, 28514442, 29568061, 33961781 and 1 more]; STAG1 (IntAct/BioGRID) [PMID 29568061, 36089195]; STAG2 (IntAct/BioGRID) [PMID 29568061, 36089195]; STAU1 (IntAct/BioGRID) [PMID 29568061]; STEEP1 (IntAct/BioGRID) [PMID 29568061, 36089195]; STK36 (BioGRID) [PMID 26527279]; STK38 (BioGRID) [PMID 26527279]; STK38L (BioGRID) [PMID 26527279]; SUMO3 (BioGRID) [PMID 36089195]; SUPT16H (IntAct/BioGRID) [PMID 24463511, 26527279, 28514442, 29568061, 33961781, 35320725 and 1 more]; SUPT20H (IntAct/BioGRID) [PMID 29568061].
H3C8 interacts with SUPT5H (BioGRID) [PMID 33961781]; SUPT6H (BioGRID) [PMID 26527279, 33961781]; SURF4 (BioGRID) [PMID 36089195]; SUV39H1 (IntAct/BioGRID/HPRD) [PMID 10949293, 11242053, 16409643, 16449642, 16858404, 33691908 and 1 more]; SUZ12 (IntAct/BioGRID) [PMID 24457600, 24981860, 34079125, 36089195]; SYNE3 (BioGRID) [PMID 34079125]; TADA2B (IntAct/BioGRID) [PMID 29568061]; TAF1 (IntAct/BioGRID) [PMID 14731392, 20393127, 29568061, 34056863, 36089195]; TAF15 (BioGRID) [PMID 8598932]; TAF1A (BioGRID) [PMID 15136563]; TAF1B (BioGRID) [PMID 15136563]; TAF2 (IntAct/BioGRID) [PMID 29568061]; TAF4 (IntAct/BioGRID) [PMID 26527279, 29568061]; TAF5 (IntAct/BioGRID) [PMID 29568061]; TAF6 (IntAct/BioGRID) [PMID 29568061]; TAF6L (IntAct/BioGRID) [PMID 29568061]; TAF9 (IntAct/BioGRID) [PMID 29568061]; TBL1XR1 (BioGRID) [PMID 36089195]; TBP (IntAct/BioGRID) [PMID 29568061]; TCF20 (BioGRID) [PMID 36089195]; TCOF1 (BioGRID) [PMID 26527279]; TDP2 (IntAct/BioGRID) [PMID 29568061]; TEAD1 (BioGRID) [PMID 36089195]; TECR (BioGRID) [PMID 36089195]; TFAP2A (BioGRID) [PMID 36089195].
H3C8 interacts with THAP7 (BioGRID) [PMID 15561719]; THBS1 (IntAct/BioGRID) [PMID 29568061]; THOC3 (BioGRID) [PMID 36089195]; THRAP3 (BioGRID) [PMID 26527279]; THYN1 (BioGRID) [PMID 36089195]; TIMELESS (BioGRID) [PMID 33961781, 36089195]; TLE3 (BioGRID) [PMID 28689657]; TLK1 (IntAct/BioGRID) [PMID 29568061]; TLK2 (BioGRID) [PMID 24981860]; TMA16 (BioGRID) [PMID 36089195]; TMA7 (IntAct/BioGRID) [PMID 29568061]; TMOD3 (BioGRID) [PMID 26527279]; TMPO (IntAct/BioGRID) [PMID 26527279, 29568061, 36089195]; TOMM70 (IntAct) [PMID 36217030]; TONSL (IntAct/BioGRID) [PMID 25281560, 26527279, 28514442, 29568061, 33961781]; TOP1 (IntAct/BioGRID) [PMID 20504901, 29568061, 34079125, 36089195]; TOP2A (BioGRID) [PMID 20504901, 34079125, 36089195]; TOP2B (BioGRID) [PMID 34079125, 36089195]; TOP3B (IntAct/BioGRID) [PMID 24981860]; TOPBP1 (BioGRID) [PMID 36089195]; TP53BP1 (IntAct/BioGRID) [PMID 16415788, 17190600]; TPM1 (IntAct/BioGRID) [PMID 29568061]; TPR (IntAct/BioGRID) [PMID 29568061]; TPX2 (IntAct/BioGRID) [PMID 29568061, 34079125, 36089195]; TRAF4 (BioGRID) [PMID 35895752].
H3C8 interacts with TRIM21 (BioGRID) [PMID 26527279]; TRIM24 (BioGRID) [PMID 21164480, 29021135, 29129908, 32677374, 34079125, 35332266 and 2 more]; TRIM28 (BioGRID) [PMID 20424263, 35969079]; TRIM29 (BioGRID) [PMID 26095369]; TRIM33 (BioGRID) [PMID 22196728, 36098557, 36430693]; TRIM36 (BioGRID) [PMID 34079125]; TRIM67 (BioGRID) [PMID 36215168]; TRIP12 (BioGRID) [PMID 34079125, 36089195]; TRIR (BioGRID) [PMID 36089195]; TRMT6 (BioGRID) [PMID 36089195]; TRMT61A (BioGRID) [PMID 36089195]; TRRAP (IntAct/BioGRID) [PMID 24463511, 29568061, 36089195]; TRUB1 (BioGRID) [PMID 36089195]; TSHZ3 (BioGRID) [PMID 36089195]; TSPYL5 (BioGRID) [PMID 35772497]; TSR1 (IntAct/BioGRID) [PMID 29568061, 36089195]; TSSK6 (BioGRID) [PMID 15870294]; TTR (IntAct) [PMID 32814053]; TUBA1B (BioGRID) [PMID 36089195]; U2SURP (BioGRID) [PMID 26527279]; UBB (IntAct) [PMID 21179020]; UBE2A (BioGRID) [PMID 24981860]; UBE2K (BioGRID) [PMID 32451438]; UBE2M (BioGRID) [PMID 28581483]; UBE2O (BioGRID) [PMID 36089195].
H3C8 interacts with UBN1 (IntAct/BioGRID) [PMID 24981860, 25281560, 29568061]; UBN2 (IntAct/BioGRID) [PMID 24981860, 25281560, 34079125]; UBR4 (IntAct/BioGRID) [PMID 29568061]; UBR7 (IntAct/BioGRID) [PMID 19410544, 25281560, 26527279, 28514442, 29568061, 30923315 and 4 more]; UBTF (BioGRID) [PMID 34079125, 36089195]; UHRF1 (IntAct/BioGRID/HPRD) [PMID 14993289, 17967883, 22064703, 22096602, 25281560, 29506131 and 12 more]; UHRF2 (BioGRID) [PMID 22064703, 28004105, 29506131, 34766381, 36089195]; UIMC1 (IntAct/BioGRID) [PMID 29568061, 36089195]; UNG (IntAct/BioGRID) [PMID 25281560, 36089195]; USP3 (IntAct/BioGRID) [PMID 25281560]; USP38 (BioGRID) [PMID 33240782]; USP39 (IntAct/BioGRID) [PMID 29568061, 36089195]; USP48 (IntAct/BioGRID) [PMID 25281560, 29568061, 33903120, 36089195]; USP7 (BioGRID) [PMID 32884836]; UTP3 (IntAct/BioGRID) [PMID 29568061]; UTP4 (BioGRID) [PMID 36089195]; VEZF1 (BioGRID) [PMID 36089195]; VPS72 (IntAct) [PMID 24463511]; VRK1 (IntAct/BioGRID) [PMID 25281560, 34079125, 36089195]; WAPL (IntAct/BioGRID) [PMID 29568061, 36089195]; WDR12 (BioGRID) [PMID 36089195]; WDR43 (BioGRID) [PMID 36089195]; WDR5 (IntAct/BioGRID) [PMID 15960974, 16600877, 16829959, 16829960, 16946699, 17041588 and 8 more]; WDR55 (IntAct/BioGRID) [PMID 29568061]; WDR70 (BioGRID) [PMID 36089195].
H3C8 interacts with WDR76 (IntAct/BioGRID) [PMID 25281560, 27248496, 31353912, 36089195]; WDR77 (BioGRID) [PMID 26527279]; WFS1 (IntAct) [PMID 32814053]; WIZ (IntAct/BioGRID) [PMID 29568061, 33961781, 34079125, 36089195]; WWC1 (BioGRID) [PMID 16684779]; XPC (IntAct/BioGRID) [PMID 25281560, 28514442, 33961781, 36089195]; XRCC1 (IntAct/BioGRID) [PMID 29568061, 33961781, 34079125]; XRCC5 (IntAct/DIP/BioGRID) [PMID 20080577, 20504901, 24463511, 26527279, 29568061, 34079125 and 1 more]; XRCC6 (IntAct/DIP/BioGRID) [PMID 20080577, 20504901, 21187428, 24463511, 25281560, 26527279 and 4 more]; YBX3 (BioGRID) [PMID 26527279]; YEATS4 (BioGRID) [PMID 29437725]; YPEL5 (BioGRID) [PMID 26527279]; YWHAB (BioGRID) [PMID 16246723, 25330109]; YWHAE (IntAct/BioGRID) [PMID 16246723, 19766566, 25330109]; YWHAG (BioGRID) [PMID 16246723, 25330109]; YWHAZ (IntAct/BioGRID) [PMID 16246723, 18418070, 19766566, 25330109]; YY1 (IntAct/BioGRID) [PMID 29568061, 36089195]; ZBTB10 (IntAct/BioGRID) [PMID 29568061, 36089195]; ZBTB24 (BioGRID) [PMID 32865561, 36089195]; ZBTB9 (BioGRID) [PMID 36089195]; ZC3H18 (BioGRID) [PMID 36089195]; ZC3H4 (IntAct/BioGRID) [PMID 29568061]; ZCCHC9 (BioGRID) [PMID 36089195]; ZDHHC17 (IntAct/BioGRID) [PMID 24705354]; ZEB2 (BioGRID) [PMID 36089195].
H3C8 interacts with ZFP1 (BioGRID) [PMID 36089195]; ZFP82 (BioGRID) [PMID 36089195]; ZFP91 (IntAct/BioGRID) [PMID 29568061, 36089195]; ZFR (IntAct/BioGRID) [PMID 29568061]; ZHX3 (BioGRID) [PMID 36089195]; ZKSCAN4 (IntAct/BioGRID) [PMID 29568061, 36089195]; ZKSCAN8 (IntAct/BioGRID) [PMID 29568061, 36089195]; ZMAT2 (IntAct/BioGRID) [PMID 25281560, 29568061, 34079125]; ZMYM2 (IntAct/BioGRID) [PMID 29568061, 36089195]; ZMYM3 (BioGRID) [PMID 36089195]; ZMYM4 (IntAct/BioGRID) [PMID 29568061, 36089195]; ZMYND11 (BioGRID) [PMID 26655721, 35705031]; ZMYND8 (BioGRID) [PMID 25593309, 26655721]; ZNF12 (BioGRID) [PMID 36089195]; ZNF131 (BioGRID) [PMID 36089195]; ZNF136 (BioGRID) [PMID 36089195]; ZNF146 (IntAct/BioGRID) [PMID 29568061, 36089195]; ZNF148 (BioGRID) [PMID 36089195]; ZNF174 (BioGRID) [PMID 36089195]; ZNF184 (BioGRID) [PMID 36089195]; ZNF226 (BioGRID) [PMID 36089195]; ZNF24 (BioGRID) [PMID 36089195]; ZNF257 (IntAct/BioGRID) [PMID 25281560]; ZNF280C (BioGRID) [PMID 34079125, 36089195]; ZNF280D (BioGRID) [PMID 34079125, 36089195].
H3C8 interacts with ZNF281 (IntAct/BioGRID) [PMID 29568061, 36089195]; ZNF292 (IntAct/BioGRID) [PMID 29568061, 36089195]; ZNF362 (BioGRID) [PMID 36089195]; ZNF384 (BioGRID) [PMID 36089195]; ZNF462 (BioGRID) [PMID 36089195]; ZNF512 (IntAct/BioGRID) [PMID 25281560, 29568061, 34079125, 36089195]; ZNF512B (IntAct/BioGRID) [PMID 25281560, 29568061, 34079125, 36089195]; ZNF521 (BioGRID) [PMID 31941781]; ZNF638 (IntAct/BioGRID) [PMID 29568061]; ZNF644 (IntAct/BioGRID) [PMID 29568061, 33961781, 34079125, 36089195]; ZNF680 (BioGRID) [PMID 36089195]; ZNF691 (IntAct/BioGRID) [PMID 29568061]; ZNF711 (IntAct/BioGRID) [PMID 25281560]; ZNF780A (IntAct/BioGRID) [PMID 29568061, 36089195]; ZNF8 (BioGRID) [PMID 36089195]; ZNF813 (BioGRID) [PMID 36089195]; ZNF830 (IntAct/BioGRID) [PMID 29568061]; ZNF845 (BioGRID) [PMID 36089195]; ZRANB1 (BioGRID) [PMID 35944360]; ZRANB2 (IntAct/BioGRID) [PMID 29568061]; ZSCAN18 (BioGRID) [PMID 36089195]; ZSCAN21 (IntAct/BioGRID) [PMID 29568061, 36089195]; ZSCAN26 (BioGRID) [PMID 36089195].
H3C8 is affected by double-stranded DNA (IntAct) [PMID 14681455, 21812398, 24311584].
H3C8 is in a complex with ACTB (CORUM) [PMID 17620012]; ASF1A (CORUM) [PMID 14718166, 15664198, 22407294]; ASF1B (CORUM) [PMID 14718166, 15664198]; BANF1 (CORUM) [PMID 17620012]; BANF2 (CORUM) [PMID 17620012]; C1QBP (CORUM) [PMID 17620012]; CDAN1 (CORUM) [PMID 22407294]; CHAF1A (CORUM) [PMID 14718166, 15664198]; CHAF1B (CORUM) [PMID 14718166, 15664198]; CHD4 (CORUM) [PMID 17620012]; CHEK2 (CORUM) [PMID 15664198]; CREBBP (CORUM) [PMID 15607978]; DNTT (CORUM) [PMID 12786946]; DNTTIP2 (CORUM) [PMID 12786946]; DPY30 (CORUM) [PMID 17620012]; EMD (CORUM) [PMID 17620012]; H1-1 (CORUM) [PMID 17620012]; H2AC20 (CORUM) [PMID 12786946]; H2AC4 (IntAct) [PMID 14681455, 21812398]; H2AC8 (IntAct) [PMID 14681455, 21812398]; H2AZ1 (IntAct) [PMID 14681455, 24311584]; H2AZ2 (IntAct) [PMID 14681455, 24311584]; H2BC11 (IntAct) [PMID 14681455, 21812398, 24311584]; H2BC21 (CORUM) [PMID 12786946]; H4C1 (IntAct/CORUM) [PMID 12786946, 14681455, 14718166, 15607978, 21812398, 22407294 and 2 more].
H3C8 is in a complex with H4C11 (IntAct/CORUM) [PMID 12786946, 14681455, 14718166, 15607978, 21812398, 22407294 and 2 more]; H4C12 (IntAct/CORUM) [PMID 12786946, 14681455, 14718166, 15607978, 21812398, 22407294 and 2 more]; H4C13 (IntAct/CORUM) [PMID 12786946, 14681455, 14718166, 15607978, 21812398, 22407294 and 2 more]; H4C14 (IntAct/CORUM) [PMID 12786946, 14681455, 14718166, 15607978, 21812398, 22407294 and 2 more]; H4C15 (IntAct/CORUM) [PMID 12786946, 14681455, 14718166, 15607978, 21812398, 22407294 and 2 more]; H4C16 (IntAct/CORUM) [PMID 12786946, 14681455, 14718166, 15607978, 21812398, 22407294 and 2 more]; H4C2 (IntAct/CORUM) [PMID 12786946, 14681455, 14718166, 15607978, 21812398, 22407294 and 2 more]; H4C3 (IntAct/CORUM) [PMID 12786946, 14681455, 14718166, 15607978, 21812398, 22407294 and 2 more]; H4C4 (IntAct/CORUM) [PMID 12786946, 14681455, 14718166, 15607978, 21812398, 22407294 and 2 more]; H4C5 (IntAct/CORUM) [PMID 12786946, 14681455, 14718166, 15607978, 21812398, 22407294 and 2 more]; H4C6 (IntAct/CORUM) [PMID 12786946, 14681455, 14718166, 15607978, 21812398, 22407294 and 2 more]; H4C8 (IntAct/CORUM) [PMID 12786946, 14681455, 14718166, 15607978, 21812398, 22407294 and 2 more]; H4C9 (IntAct/CORUM) [PMID 12786946, 14681455, 14718166, 15607978, 21812398, 22407294 and 2 more]; HAT1 (CORUM) [PMID 14718166]; HDAC1 (CORUM) [PMID 17620012]; HDAC3 (CORUM) [PMID 17620012]; HES1 (CORUM) [PMID 15607978]; HIRA (CORUM) [PMID 15664198]; HNRNPU (CORUM) [PMID 17620012]; IPO4 (CORUM) [PMID 14718166, 22407294]; KAT2B (CORUM) [PMID 15607978]; LMNA (CORUM) [PMID 17620012]; LMNB1 (CORUM) [PMID 17620012]; LMO7 (CORUM) [PMID 17620012]; MCM2 (CORUM) [PMID 17620012, 26186914].
H3C8 is in a complex with MCM4 (CORUM) [PMID 17620012]; MCM6 (CORUM) [PMID 17620012]; MED4 (CORUM) [PMID 17620012]; NASP (CORUM) [PMID 14718166, 15664198]; NMI (CORUM) [PMID 17620012]; NONO (CORUM) [PMID 15607978]; PARP1 (CORUM) [PMID 15607978]; POLR2A (CORUM) [PMID 15607978]; RB1 (CORUM) [PMID 17620012]; RBBP4 (CORUM) [PMID 14718166]; RBL1 (CORUM) [PMID 17620012]; RBL2 (CORUM) [PMID 17620012]; RCOR1 (CORUM) [PMID 17620012]; SAP130 (CORUM) [PMID 17620012]; SAP18 (CORUM) [PMID 17620012]; SMARCB1 (CORUM) [PMID 17620012]; SMARCC1 (CORUM) [PMID 17620012]; SMARCC2 (CORUM) [PMID 17620012]; SPTAN1 (CORUM) [PMID 17620012]; SRC (CORUM) [PMID 15607978]; SRSF1 (CORUM) [PMID 26186914]; ST13 (CORUM) [PMID 15664198]; TBL1XR1 (CORUM) [PMID 17620012]; TBL1Y (CORUM) [PMID 17620012]; TLE1 (CORUM) [PMID 9334241].
H3C8 is in a complex with TRIM28 (CORUM) [PMID 17620012].